Curated Gene Ontology annotations of one organism
Evidence codes: ISS sequence or structural similarity

mitochondrial inner membrane (cellular component, GO:0005743)
- MT-CYB (Cytochrome b): located in, ISS

Organism: Vespertilio murinus
